cytoplasmic stress granule disassembly
Drosophila melanogaster, Gene Ontology annotations

The disaggregation of a cytoplasmic stress granule into its constituent protein and RNA parts.

Identifier: GO:0035617
Parent terms: is a protein-RNA complex disassembly; is a organelle disassembly
Aspect: biological process
Evidence codes: IMP mutant phenotype

Genes annotated directly (1):
- Khc (Kinesin heavy chain): involved in, IMP PMID:19825938
